# PD181310

Organism: Homo sapiens
Source: Probes & Drugs

Targets (16):
- GABRA1 (gamma-aminobutyric acid type A receptor subunit alpha1): biochemical pActivity 7.89
- GABRA2 (gamma-aminobutyric acid type A receptor subunit alpha2): biochemical pActivity 7.89
- GABRA3 (gamma-aminobutyric acid type A receptor subunit alpha3): biochemical pActivity 7.89
- GABRA4 (gamma-aminobutyric acid type A receptor subunit alpha4): biochemical pActivity 7.89
- GABRA5 (gamma-aminobutyric acid type A receptor subunit alpha5): biochemical pActivity 7.89
- GABRA6 (gamma-aminobutyric acid type A receptor subunit alpha6): biochemical pActivity 7.89
- GABRB1 (gamma-aminobutyric acid type A receptor subunit beta1): biochemical pActivity 7.89
- GABRB2 (gamma-aminobutyric acid type A receptor subunit beta2): biochemical pActivity 7.89
- GABRB3 (gamma-aminobutyric acid type A receptor subunit beta3): biochemical pActivity 7.89
- GABRD (gamma-aminobutyric acid type A receptor subunit delta): biochemical pActivity 7.89
- GABRE (gamma-aminobutyric acid type A receptor subunit epsilon): biochemical pActivity 7.89
- GABRG1 (gamma-aminobutyric acid type A receptor subunit gamma1): biochemical pActivity 7.89
- GABRG2 (gamma-aminobutyric acid type A receptor subunit gamma2): biochemical pActivity 7.89
- GABRG3 (gamma-aminobutyric acid type A receptor subunit gamma3): biochemical pActivity 7.89
- GABRP (gamma-aminobutyric acid type A receptor subunit pi): biochemical pActivity 7.89
- GABRQ (gamma-aminobutyric acid type A receptor subunit theta): biochemical pActivity 7.89
